Organism: Homo sapiens
Source: Harmonizome dataset CCLE Cell Line Proteomics
Set type: cell line
Association: gene-cell line associations by differential expression of genes across cell lines
Measurement: protein expression by mass spectrometry

Genes (309):
PRKCI, ENG, LYRM2, RAB17, TCEAL1, RAP1GAP2, ZBTB35, SEMA3C, MON1B, KCTD1, WDR47, KIF4A, CNNM3, LSS, METAP2, SERPINB5, FGFBP1, ALDH1L1, IL6ST, VANGL1, MPC2, MAP7, COMT, ELOF1, KLF13,
BAZ2B, RNF168, GPX7, FBXO45, AGO1, RECQL5, FNDC3B, RTN3, KLHL12, SLC50A1, LYAR, LAS1L, ZNF746, MARK3, IRF2BPL, IRS1, ADAT3, TGFBR2, METAP1D, ATP11B, CEBPD, PET117, EPCAM, PIGN, STARD7,
DHRS13, SLC67A1, CALU, PAG1, MINPP1, MCM10, UXS1, WDR91, COMMD6, HUS1, YTHDF3, NHSL1, CHRAC1, DNAJC8, TXNL1, HSD17B10, DBR1, LRRFIP1, SMARCC1, RBM7, CPSF6, TSPAN31, MTCH1, FLYWCH1, KANK1,
PTPN14, LCLAT1, ASCC3, AKR1C1, SUDS3, CEP162, GPBP1, PURB, BCL11A, GGH, TUBA1C, TNFAIP2, FAM221A, AP2B1, DDR1, YWHAG, CYP51A1, DCD, ELOVL1, PPM1H, ELP1, TTI2, TXLNA, CYB5R1, ZMIZ2,
SCLT1, TAF5, CDCA5, FHIP2B, OTX2, EDF1, HSPA1L, GSTZ1, ABCA1, ELF1, ZSWIM8, LMAN2, TRAPPC14, CLINT1, FASTKD1, UBE2I, KLF3, RNF216, ARRDC1, CAMK2G, PAFAH1B1, FRAS1, H2AC21, EEF1G, WWTR1,
TMEM41B, HLA-A, TRAM2, VAV2, MVK, INTS10, VPS28, PLA2G4A, TMEM120A, VPS54, LSAMP, FBXL12, CENPV, ZNHIT1, SIN3A, ECSIT, COPE, TKFC, RAB30, HSPA12A, PCBP2, PRKCZ, ABHD10, RPSA, TAF1B,
SLFN11, GDI1, FAHD1, CIAPIN1, RCOR3, HPCAL1, TMCO6, GAS2L1, HMGXB4, SLC5A6, DERL1, STARD3NL, ATXN7, ARFGAP3, RALGAPA2, SRGAP3, CSNK1D, HEXB, TBCB, PIK3R3, IGFBP6, ECHS1, CKAP4, PPIE, TMEM126A,
BAG6, CTNND1, EIF2AK3, AP2S1, STK11IP, XPNPEP1, ARF4, STK24, MYH7B, YRDC, PON3, PEX3, ZC3H7B, HIBADH, COLEC12, ERBB3, MRM3, SERPINB1, TLE5, IRAG2, HYPK, CENATAC, CCDC126, FAM171A2, CIAO3,
ILKAP, MYO5A, ITGA3, ZDHHC8, PLXNA3, HID1, MED27, HM13, COQ7, EIF4E2, ZEB2, PTPRF, CEP290, UBQLN4, MYLK, PROM2, PRKAR2A, SIDT2, SNRNP35, PON2, OVCA2, RPP30, ADH5, MMAB, RACGAP1,
FBXO5, CLOCK, SCN11A, RAP1B, OSBPL9, ASH2L, FOSL1, PSMA4, DST, BCKDK, ZGPAT, NUBP2, MID2, MCAT, ZNF706, SNRNP48, RHOJ, HCFC2, POR, SHMT2, SIK2, DCAF1, PADI3, RRP9, ARID2,
SMG9, CTR9, SRXN1, KRT35, ARPP19, EHD2, SCRN3, SUMO2, NCOR1, FADD, DHRS1, PHF6, CFAP97, SH3BP4, PSMB8, PLD1, RNF13, U2AF2, PODXL, RPRD2, QTRT1, CDH1, RUNX2, PDE12, SGCE,
DTX2, MLKL, GALNS, GSS, ZRANB2, H1-4, LYPD3, GTF3A, DNMT1, CYFIP1, SWAP70, CTSH, GET3, MREG, ATP5IF1, SLC30A1, CNTROB, HDAC3, BCL7C, SLC3A2, NR2C1, BLOC1S6, DGS2, MYH2, APOC1,
SCAMP1, SEMA3A, CNTN1, SGO1, SLC25A32, ABLIM2, UCHL3, ZNF597, LTV1

Gene list: A2780_OVARY
Endometrioid Ovarian Cancer cell line (Cancer Cell Line Encyclopedia)
Link: https://depmap.org/portal/cell_line/A2780_OVARY
